# DEVELOPMENTAL DELAY, IMPAIRED SPEECH, AND BEHAVIORAL ABNORMALITIES, WITH OR WITHOUT SEIZURES

Organism: Rattus norvegicus
Source: Rat Genome Database disease ontology annotations
Evidence codes: ISO sequence orthology

This is a neurodevelopmental disorder characterized by variably impaired skill acquisition apparent from infancy or early childhood. Affected individuals have predominant language delay with mild fine and gross motor deficits. Most patients have mild to moderately impaired intellectual development and behavioral abnormalities, including aggression, hyperactivity, and autism spectrum disorder.

Genes annotated directly (3):
- Arfgef1 (ARF guanine nucleotide exchange factor 1): ISO from OMIM; ISO from ClinVar PMID:17640864
- Il12rb2 (interleukin 12 receptor subunit beta 2): ISO from ClinVar PMID:25741868
- Sptbn1 (spectrin, beta, non-erythrocytic 1): ISO from ClinVar PMID:25741868

Identifier: DOID:9008567
Synonyms: DEDISB
Parent terms: is a disease of mental health; is a epilepsy; is a Developmental Disabilities; is a speech disorder
